# lipid exchange activity

Organism: Canis lupus familiaris
Source: Gene Ontology annotations
Aspect: molecular function
Evidence codes: IEA electronic annotation

Enables the transfer of a specific lipid molecule from one membrane to another, coupled with the simultaneous counter-transfer of a different lipid molecule in the opposite direction.

Genes annotated directly (1):
- OSBPL3 (oxysterol binding protein like 3): enables, IEA

Further genes annotated to more specific terms (3):
OSBPL10, OSBPL5, OSBPL9

Identifier: GO:7770011
Parent terms: is a lipid transfer activity
Child terms with annotated genes: phosphatidylserine-phosphatidylinositol-4-phosphate exchange activity (3)
